Organism: Homo sapiens
Source: miEAA, NPInter mature

microRNAs (73):
hsa-miR-100-3p hsa-miR-1243 hsa-miR-1268a hsa-miR-1299 hsa-miR-132-3p hsa-miR-1324 hsa-miR-148b-3p hsa-miR-149-3p hsa-miR-16-2-3p hsa-miR-1827 hsa-miR-185-3p hsa-miR-186-3p hsa-miR-195-3p hsa-miR-197-3p hsa-miR-202-3p hsa-miR-212-5p hsa-miR-216a-3p hsa-miR-25-3p hsa-miR-27b-3p hsa-miR-28-3p hsa-miR-29a-5p hsa-miR-29b-2-5p hsa-miR-3065-3p hsa-miR-30b-3p hsa-miR-3132
hsa-miR-3139 hsa-miR-3147 hsa-miR-3157-5p hsa-miR-3184-3p hsa-miR-320e hsa-miR-328-3p hsa-miR-335-3p hsa-miR-338-3p hsa-miR-33a-3p hsa-miR-340-3p hsa-miR-346 hsa-miR-34b-3p hsa-miR-363-5p hsa-miR-367-3p hsa-miR-3681-3p hsa-miR-369-3p hsa-miR-377-3p hsa-miR-379-3p hsa-miR-384 hsa-miR-423-5p hsa-miR-4256 hsa-miR-4260 hsa-miR-4306 hsa-miR-4311 hsa-miR-4644
hsa-miR-485-3p hsa-miR-490-3p hsa-miR-505-3p hsa-miR-512-3p hsa-miR-518c-3p hsa-miR-548a-3p hsa-miR-548e-3p hsa-miR-548f-3p hsa-miR-548u hsa-miR-608 hsa-miR-629-3p hsa-miR-670-3p hsa-miR-6893-3p hsa-miR-7-1-3p hsa-miR-7-2-3p hsa-miR-708-3p hsa-miR-760 hsa-miR-765 hsa-miR-874-3p hsa-miR-875-3p hsa-miR-892b hsa-miR-92a-1-5p hsa-miR-92b-3p

microRNA set: NDRG1
